# Noonan syndrome 10

Organism: Rattus norvegicus
Source: Alliance of Genome Resources disease annotations
Evidence codes: IEA electronic annotation

A Noonan syndrome that has material basis in heterozygous mutation in the LZTR1 gene on chromosome 22q11.

Associated genes (1):
- Lztr1 (leucine zipper like post translational regulator 1): implicated via orthology, IEA based on LZTR1 (Hsa), Lztr1 (Mmu)

Identifier: DOID:0060588
Synonyms: AUTOSOMAL RECESSIVE NOONAN-LIKE SYNDROME DUE TO COMPOUND HETEROZYGOUS VARIANTS IN LZTR1; NS10
Parent terms: is a autosomal dominant disease; is a Noonan syndrome
